Organism: Homo sapiens
Source: TransmiR v3, ChIP-seq

Level 1: binding at a predicted promoter (10):
- hsa-mir-10396a
- hsa-mir-12133
- hsa-mir-12136
- hsa-mir-1302-3
- hsa-mir-31
- hsa-mir-3648-2
- hsa-mir-3910-1
- hsa-mir-663a
- hsa-mir-8078
- hsa-mir-8089

Level 2: binding at a promoter supported by high-throughput data (4):
- hsa-mir-4461
- hsa-mir-4470
- hsa-mir-4485
- hsa-mir-4804

Transcription factor: LMNB1 (lamin B1)
